Set: lipid homeostasis (GO:0055088)
Species: Caenorhabditis elegans
Database: WormEnrichr library GO Biological Process AutoRIF
Set type: genes linked to the term through PubMed papers that mention both

Genes (53):
- abhd-5.1 (Abhydrolase domain-containing protein abhd-5.1)
- acc-1 (Acetylcholine-gated chloride channel subunit acc-1;Ligand-gated ion channel 50)
- acs-20 (long-chain-fatty-acid--CoA ligase)
- acs-4 (long-chain-fatty-acid--CoA ligase)
- arf-6 (ADP-ribosylation factor 6)
- atgl-1 (PNPLA domain-containing protein;Patatin-like phospholipase domain-containing protein atgl-1)
- C30F12.4 (LITAF domain-containing protein)
- C30H6.8 (protein-disulfide reductase)
- ced-9 (Apoptosis regulator ced-9)
- cept-1 (diacylglycerol cholinephosphotransferase)
- cyp-23A1 (CYtochrome P450 family)
- daf-12 (Nuclear hormone receptor HR3;Nuclear hormone receptor family member daf-12)
- daf-16 (Forkhead box protein O)
- daf-18 (Phosphatidylinositol 3,4,5-trisphosphate 3-phosphatase and dual-specificity protein phosphatase daf-18)
- daf-2 (Insulin-like receptor subunit beta;Protein kinase domain-containing protein;receptor protein-tyrosine kinase)
- dbl-1 (Protein dbl-1)
- egl-6 (G-protein coupled receptors family 1 profile domain-containing protein)
- fasn-1 (Fatty acid synthase)
- fath-1 (Fatty acid 2-hydroxylase)
- flp-17 (FMRF-Like Peptide)
- ftn-1 (Ferritin)
- gbf-1 (Golgi-specific brefeldin A-resistance guanine nucleotide exchange factor 1 homolog)
- gem-1 (MFS domain-containing protein)
- hlh-30 (Helix-loop-helix protein 30)
- hosl-1 (Hormone-sensitive lipase)
- hsf-1 (Heat shock transcription factor hsf-1)
- ifg-1 (MIF4G domain-containing protein)
- kri-1 (FERM domain-containing protein)
- lid-1 (AB hydrolase-1 domain-containing protein;Abhydrolase domain-containing protein lid-1)
- lips-6 (LIPaSe related)
- maf-1 (Neural retina-specific leucine zipper protein)
- mafr-1 (Repressor of RNA polymerase III transcription MAF1)
- mdt-28 (Coiled-coil domain-containing protein mdt-28)
- nhr-49 (NR LBD domain-containing protein;Nuclear hormone receptor family member nhr-49)
- nhr-71 (Nuclear hormone receptor family member nhr-71)
- nhr-8 (Nuclear hormone receptor family member nhr-8)
- oxi-1 (Ubiquitin-protein ligase E3B)
- pod-2 (acetyl-CoA carboxylase;biotin carboxylase)
- psd-1 (Phosphatidylserine decarboxylase beta chain)
- rab-35 (Ras-related protein Rab-35)
- sbp-1 (Processed sterol regulatory element binding protein sbp-1)
- sca-1 (Calcium-transporting ATPase)
- ser-3 (G-protein coupled receptors family 1 profile domain-containing protein)
- sgk-1 (Serine/threonine-protein kinase sgk-1)
- skn-1 (BZIP domain-containing protein;Protein skinhead-1)
- tbh-1 (Tyramine beta-hydroxylase)
- tcer-1 (Transcription elongation regulator 1;WW domain-containing protein)
- trx-3 (protein-disulfide reductase)
- unc-38 (Acetylcholine receptor subunit alpha-type unc-38)
- unc-68 (Ryanodine receptor)
- vit-2 (Vitellogenin-2)
- xbp-1 (X-box-binding protein 1)
- Y87G2A.2 (Acyl-coenzyme A thioesterase 8)
